Organism: Mus musculus
Source: Gene Ontology annotations
Aspect: biological process
Evidence codes: IBA biological aspect of ancestor; IDA direct assay; IEA electronic annotation; ISO sequence orthology; ISS sequence or structural similarity

Genes annotated directly (5):
- Cst11 (cystatin 11): involved in, ISS; IEA; ISO
- Defb30 (defensin beta 30): involved in, IBA
- Gm17416 (predicted gene, 17416): involved in, IBA
- Defb36 (defensin beta 36): involved in, IBA
- Irgm2 (immunity-related GTPase family M member 2): involved in, IDA PMID:34078740

Genes annotated directly: involved in, ISO (65):
AI182371, C6, Ccl1, Ccl17, Ccl19, Ccl20, Ccl21a, Ccl21b, Ccl22, Ccl25, Ccl27a, Ccl28, Ccl8, Cxcl10, Cxcl12, Cxcl13, Cxcl14, Cxcl9, Defa-rs12, Defa1, Defa10, Defa11, Defa13, Defa14, Defa15,
Defa16, Defa17, Defa2, Defa23, Defa24, Defa25, Defa26, Defa27, Defa28, Defa3, Defa30, Defa31, Defa34, Defa40, Defa5, Defa7, Defa8, Defa9, Defb20, Defb21, Gapdh, H2bc21, Hamp, Hamp2, Hc,
Hmgn2, Kng1, Kng2, Lgals3, Lyz1, Lyz2, Lyz3, Nppb, Nts, Pglyrp4, Pomc, Ppbp, Romo1, Rps19, Tac1

Genes annotated directly: acts upstream of or within, ISO (11):
- C1ra (complement component 1, r subcomponent A)
- C1rb (complement component 1, r subcomponent B)
- C1s1 (complement component 1, s subcomponent 1)
- C1s2 (complement component 1, s subcomponent 2)
- C2 (complement C2)
- C3 (complement component 3)
- Cfb (complement factor B)
- Gzmk (granzyme K)
- Masp1 (MBL associated serine protease 1)
- Masp2 (MBL associated serine protease 2)
- Mbl2 (mannose-binding lectin (protein C) 2)

Genes annotated directly: involved in, IEA; ISO (9):
C7 C8a C8b C8g C9 Ltf Pglyrp1 Pglyrp3 Rpl30

Further genes annotated to more specific terms (25):
Arg1, Bad, Bcl2l11, Ctsg, Cxcl1, Dao, Elane, F2, Gbp2, Gbp2b, Gbp3, Gbp5, Gbp7, Igtp, Mpo, Myd88, Ncf1, Nlrp6, Pcyox1l, Pim1, Scnn1b, Sfn, Trem1, Trem3, Tusc2

GO term: killing of cells of another organism
Any process in an organism that results in the killing of cells of another organism, including in some cases the death of the other organism. Killing here refers to the induction of death in one cell by another cell, not cell-autonomous death due to internal or other environmental conditions.
Identifier: GO:0031640
Synonyms: killing of cells of other organism
Parent terms: is a cell killing; is a disruption of cell in another organism
Child terms with annotated genes: symbiont-mediated killing of host cell (2); cytolysis in another organism (9); neutrophil-mediated killing of symbiont cell (15)
